# skin lesions

Organism: Mus musculus
Source: Mouse Genome Informatics, Mammalian Phenotype annotations of single-gene genotypes

focal pathological and/or inflammatory changes characterized by alteration in the size, shape and organization of the cellular components of the skin

Genes whose perturbation gives this phenotype (79):
- Abca12 (ATP-binding cassette, sub-family A member 12): Abca12<tm1Shzu>/Abca12<tm1Shzu> PMID:18632686
- Aebp1 (AE binding protein 1): Aebp1<tm1Mdl>/Aebp1<tm1Mdl> PMID:11438679
- Aft (abnormal feet and tail): Aft/Aft<+> PMID:12514744
- Ahr (aryl-hydrocarbon receptor): Ahr<tm1Gonz>/Ahr<tm1Gonz> PMID:9396142
- Alo1: Alo1/Alo1<+> PMID:15854131; Alo1/Alo1 PMID:15854131
- Alo2: Alo2/Alo2 PMID:15854131; Alo2/Alo2<+> PMID:15854131
- Apoe (apolipoprotein E): Apoe<tm1Unc>/Apoe<tm1Unc> PMID:11726538
- Awat2 (acyl-CoA wax alcohol acyltransferase 2): Awat2<tm1.2Golc>/Awat2<tm1.2Golc> PMID:32851726; Awat2<tm1.2Golc>/Y PMID:32851726
- B4galt1 (UDP-Gal:betaGlcNAc beta 1,4- galactosyltransferase, polypeptide 1): B4galt1<tm1Yiw>/B4galt1<tm1Yiw> PMID:9155011
- Bhlhe22 (basic helix-loop-helix family, member e22): Bhlhe22<tm1Gan>/Bhlhe22<tm1Gan> PMID:17092954; Bhlhe22<tm1Meg>/Bhlhe22<tm1Meg> PMID:20346763; Bhlhe22<tm1Meg>/Bhlhe22<tm1Meg> PMID:22284184
- Card14 (caspase recruitment domain family, member 14): Card14<em9Lutzy>/Card14<+> PMID:29689250; Card14<em1Maak>/Card14<em1Maak> PMID:39159782
- Cebpb (CCAAT/enhancer binding protein beta): Cebpb<tm1Vpo>/Cebpb<tm1Vpo> PMID:7744000
- Chuk (conserved helix-loop-helix ubiquitous kinase): Chuk<tm2Yhu>/Chuk<tm2Yhu> PMID:23597566
- Cidea (cell death-inducing DNA fragmentation factor, alpha subunit-like effector A): Cidea<tm1Pli>/Cidea<tm1Pli> PMID:24636991
- Col17a1 (collagen, type XVII, alpha 1): Col17a1<tm1Tiin>/Col17a1<tm1Tiin> PMID:25310407; Col17a1<tm1.1(COL17A1)Zliu>/Col17a1<tm1.1(COL17A1)Zliu> PMID:18922680
- Col3a1 (collagen, type III, alpha 1): Col3a1<tm1Jae>/Col3a1<tm1Jae> PMID:9050868
- Ctse (cathepsin E): Ctse<tm1Kjy>/Ctse<tm1Kjy> PMID:14769879; Ctse<tm1Kjy>/Ctse<+> PMID:14769879
- Ctsl (cathepsin L): Ctsl<nkt>/Ctsl<nkt> PMID:10199917; Ctsl<nkt>/Ctsl<nkt> PMID:12163394
- Dgat1 (diacylglycerol O-acyltransferase 1): Dgat1<tm1Far>/Dgat1<tm1Far> PMID:19028692
- Dlgap3 (DLG associated protein 3): Dlgap3<tm1Gfng>/Dlgap3<tm1Gfng> PMID:17713528
- Dsc1 (desmocollin 1): Dsc1<tm1Dga>/Dsc1<tm1Dga> PMID:11714727
- Dsg3 (desmoglein 3): Dsg3<tm1Stan>/Dsg3<tm1Stan> PMID:9166409
- Ebp (EBP cholestenol delta-isomerase): Ebp<Td>/Ebp<+>
- Fas (Fas cell surface death receptor): Fas<lpr>/Fas<lpr>; Fas<lpr>/Fas<lpr> PMID:16541466; Fas<lpr>/Fas<lpr> PMID:17608689
- fe (faded): fe/fe PMID:3732403
- Fes (Fes proto-oncogene, tyrosine kinase): Fes<tm1Mcs>/Fes<tm1Mcs> PMID:11021537
- Flg (filaggrin): Flg<tm1Amag>/Flg<tm1Amag> PMID:22409988
- Fn1 (fibronectin 1): Fn1<tm2Feb>/Fn1<tm2Feb> PMID:12847088
- Foxp3 (forkhead box P3): Foxp3<sf>/Y PMID:2053595; Foxp3<m1Btlr>/Y
- Gnas (GNAS complex locus): Gnas<tm1Gwa>/Gnas<+> PMID:21747923
- Grhl3 (grainyhead like transcription factor 3): Grhl3<tm2.1(F2rl1)Cgh>/Grhl3<+> PMID:21245842
- Grn (granulin): Grn<tm2.1Far>/Grn<tm2.1Far> PMID:29511098
- Gsdma3 (gasdermin A3): Gsdma3<M2Btlr>/Gsdma3<M2Btlr>
- Hoxb8 (homeobox B8): Hoxb8<tm1.1Jdes>/Hoxb8<tm1.1Jdes> PMID:10559485; Hoxb8<tm1Jdes>/Hoxb8<tm1Jdes> PMID:10559485; Hoxb8<tm1.1Mrc>/Hoxb8<tm1.1Mrc> PMID:20510925; 1 more
- Hr (Hr, lysine demethylase and nuclear receptor corepressor): Hr<Tg5053Mm>/Hr<Tg5053Mm> PMID:8281013
- Ifne (interferon epsilon): Ifne<tm1.2Pjh>/Ifne<tm1.2Pjh> PMID:23449591
- Il1rn (interleukin 1 receptor antagonist): Il1rn<tm1Nick>/Il1rn<tm1Nick> PMID:15086551
- Irf2 (interferon regulatory factor 2): Irf2<tm1Mak>/Irf2<tm1Mak> PMID:8402903; Irf2<tm1Mak>/Irf2<tm1Mak> PMID:11114377
- Jak1 (Janus kinase 1): Jak1<M1Mhda>/Jak1<+> PMID:23791841
- Krt16 (keratin 16): Krt16<tm1(KOMP)Vlcg>/Krt16<tm1(KOMP)Vlcg> PMID:22336941
- lgh (long hair): lgh/lgh
- Lum (lumican): Lum<tm1Chak>/Lum<tm1Chak> PMID:9606218
- Mecp2 (methyl CpG binding protein 2): Mecp2<tm1.1Dhy>/Y PMID:24352790
- Mims2 (mitochondrial inner membrane scaffold 2): Fam210b<em1Cya>/Fam210b<em1Cya> PMID:39000360
- Mpzl3 (myelin protein zero-like 3): Mpzl3<rc>/Mpzl3<rc> PMID:15482472; Mpzl3<tm1Tacz>/Mpzl3<tm1Tacz> PMID:23715724; Mpzl3<tm1(KOMP)Mbp>/Mpzl3<tm1(KOMP)Mbp> PMID:24531688
- Mta2 (metastasis-associated gene family, member 2): Mta2<tm1.1Yzha>/Mta2<tm1.1Yzha> PMID:18353770
- Mut1446: Mut1446/Mut1446<+>
- Ncf1 (neutrophil cytosolic factor 1): Ncf1<tm1Hbd>/Ncf1<tm1Hbd> PMID:11733538
- Nfkbiz (nuclear factor of kappa light polypeptide gene enhancer in B cells inhibitor, zeta): Nfkbiz<tm1Aki>/Nfkbiz<tm1Aki> PMID:15671285
- Ntrk1 (neurotrophic tyrosine kinase, receptor, type 1): Ntrk1<tm1Bbd>/Ntrk1<tm1Bbd> PMID:8145823
- Pcdha: Pcdha<tm5.1Tyag>/Pcdha<tm5.1Tyag> PMID:19625505; Pcdha<tm3Tyag>/Pcdha<tm3Tyag> PMID:19625505
- Pik3cg (phosphatidylinositol-4,5-bisphosphate 3-kinase catalytic subunit gamma): Pik3cg<tm2Ehi>/Pik3cg<tm2Ehi> PMID:17720808
- Pkp1 (plakophilin 1): Pkp1<tm2d(KOMP)Wtsi>/Pkp1<tm2d(KOMP)Wtsi> PMID:27033150
- Plec (plectin): Plec<tm7.1Gwi>/Plec<tm7.1Gwi> PMID:22144912; Plec<tm7.1Gwi>/Plec<+> PMID:22144912
- Porcn (porcupine O-acyltransferase): Porcn<Gt(CSD256)Byg>/Y PMID:22412863
- Ppm1d (protein phosphatase 1D magnesium-dependent, delta isoform): Ppm1d<tm1Lad>/Ppm1d<tm1Lad> PMID:11809801
- Ppp2r5a (protein phosphatase 2, regulatory subunit B', alpha): Ppp2r5a<Gt(IST13127C10)Tigm>/Ppp2r5a<Gt(IST13127C10)Tigm> PMID:29190822
- Prdm8 (PR domain containing 8): Prdm8<tm1Mci>/Prdm8<tm1Mci> PMID:22284184
- Ptch2 (patched 2): Ptch2<tm1Hui>/Ptch2<tm1Hui> PMID:16914743; Ptch2<tm1Hui>/Ptch2<+> PMID:16914743
- Ptpn6 (protein tyrosine phosphatase, non-receptor type 6): Ptpn6<me>/Ptpn6<me> PMID:1184950; Ptpn6<me-2J>/Ptpn6<me-2J> PMID:1184950; Ptpn6<m2Btlr>/Ptpn6<m2Btlr>; 1 more
- Recql4 (RecQ protein-like 4): Recql4<tm1Abe>/Recql4<tm1Abe> PMID:12915449
- Scn11a (sodium channel, voltage-gated, type XI, alpha): Scn11a<tm1.1Ikth>/Scn11a<+> PMID:24036948
- Shank3 (SH3 and multiple ankyrin repeat domains 3): Shank3<tm2Gfng>/Shank3<tm2Gfng> PMID:21423165; Shank3<tm1.1Geno>/Shank3<tm1.1Geno> PMID:22699619; Shank3<tm2.2Yhj>/Shank3<tm2.2Yhj> PMID:27161151
- Sharpin (SHANK-associated RH domain interacting protein): Sharpin<cpdm>/Sharpin<cpdm> PMID:8362989
- Slc11a2 (solute carrier family 11 (proton-coupled divalent metal ion transporters), member 2): Slc11a2<mk>/Slc11a2<mk> PMID:5427253
- Slc30a4 (solute carrier family 30 (zinc transporter), member 4): Slc30a4<lm>/Slc30a4<lm> PMID:6512240
- Slitrk5 (SLIT and NTRK-like family, member 5): Slitrk5<tm2Vlcg>/Slitrk5<tm2Vlcg> PMID:20418887; Slitrk5<tm2Vlcg>/Slitrk5<+> PMID:20418887
- Spink5 (serine peptidase inhibitor, Kazal type 5): Spink5<tm1Hov>/Spink5<tm1Hov> PMID:15619623; Spink5<m1Btlr>/Spink5<m1Btlr>
- Stat6 (signal transducer and activator of transcription 6): Stat6<tm1Jni>/Stat6<tm1Jni> PMID:9834104
- Sting1 (stimulator of interferon response cGAMP interactor 1): Sting1<em1Jmin>/Sting1<+> PMID:28951494
- Tnf (tumor necrosis factor): Tnf<tm1Ljo>/Tnf<tm1Ljo> PMID:12496444
- Tom1l2 (target of myb1-like 2 (chicken)): Tom1l2<Gt(XG909)Byg>/Tom1l2<Gt(XG909)Byg> PMID:18343975; Tom1l2<Gt(XG909)Byg>/Tom1l2<+> PMID:18343975
- Trex1 (three prime repair exonuclease 1): Trex1<tm1Tld>/Trex1<tm1Tld> PMID:28351661
- Trp53 (transformation related protein 53): Trp53<tm1Yjc>/Trp53<tm1Yjc> PMID:23166633
- Trp63 (transformation related protein 63): Trp63<tm2Brd>/Trp63<+> PMID:16107615
- Ttc7 (tetratricopeptide repeat domain 7): Ttc7<fsn>/Ttc7<fsn>
- Tuft1 (tuftelin 1): Tuft1<tm1a(KOMP)Wtsi>/Tuft1<tm1a(KOMP)Wtsi> PMID:37716648
- Twist2 (twist basic helix-loop-helix transcription factor 2): Twist2<tm1(cre)Dor>/Twist2<tm1(cre)Dor> PMID:20691403
- wam (whiskers amiss): wam/wam PMID:10754100

Further genes annotated to more specific terms (18):
- Clic4 (chloride intracellular channel 4)
- Col5a2 (collagen, type V, alpha 2)
- E2f4 (E2F transcription factor 4)
- Errfi1 (ERBB receptor feedback inhibitor 1)
- Fads2 (fatty acid desaturase 2)
- Ikbkg (inhibitor of kappaB kinase gamma)
- Itgb2 (integrin beta 2)
- Lamc2 (laminin, gamma 2)
- Ly6a (lymphocyte antigen 6 family member A)
- Naglu (alpha-N-acetylglucosaminidase (Sanfilippo disease IIIB))
- Neil1 (nei endonuclease VIII-like 1 (E. coli))
- Nfkbia (nuclear factor of kappa light polypeptide gene enhancer in B cells inhibitor, alpha)
- Noa (Naruto Otsuka atrichia)
- Plcb3 (phospholipase C, beta 3)
- Pstpip2 (proline-serine-threonine phosphatase-interacting protein 2)
- Rbl1 (RB transcriptional corepressor like 1)
- Rbm38 (RNA binding motif protein 38)
- Scd1 (stearoyl-Coenzyme A desaturase 1)

Identifier: MP:0001212
Synonyms: cutaneous lesions
Parent terms: is a abnormal skin appearance
Child terms with annotated genes: spontaneous skin ulceration (29)
